# gamma-secretase complex

Organism: Gallus gallus
Source: Gene Ontology annotations
Aspect: cellular component
Evidence codes: IBA biological aspect of ancestor; IEA electronic annotation; ISS sequence or structural similarity

A protein complex that has aspartic-type endopeptidase activity and contains a presenilin catalytic subunit (either PSEN1 or PSEN2), an APH1 subunit (multiple genes and splice variants exist), nicastrin (NCT), and presenilin enhancer (aka PEN-2 or Psenen), as the core complex. Variants of the complex with different subunit compositions differ in localization and specific substrates. Additionally, variants of the complex exist that contain a additional regulatory subunit as well as the four core subunits; known regulatory subunits include gamma-secretase-activating protein (aka gSAP), TMP1 (aka TMED10), and CD147 antigen (aka basigin). Gamma-secretase cleaves type I transmembrane protein substrates, including the cell surface receptor Notch and the amyloid-beta precursor protein.

Genes annotated directly (7):
- PSENEN (presenilin enhancer, gamma-secretase subunit): part of, IEA
- TMED10 (transmembrane p24 trafficking protein 10): part of, IEA
- LOC121107589 (uncharacterized LOC121107589): part of, IBA; IEA
- PSEN2 (presenilin 2): part of, IBA; IEA
- NCSTN (nicastrin): part of, IEA
- PSEN1 (presenilin 1): part of, IBA; IEA; ISS
- APH1B (aph-1 homolog B, gamma-secretase subunit): part of, IBA; IEA

Identifier: GO:0070765
Synonyms: presenilin complex
Parent terms: is a plasma membrane protein complex; is a catalytic complex
